# H3K27me3 liver mm9

Organism: Mus musculus
Source: Enrichr library ENCODE Histone Modifications 2015
Set type: genes marked by a histone modification in a cell type, from ChIP-seq
Resource: http://genome.ucsc.edu/ENCODE/downloads.html

Genes (1999):
1110032F04Rik, 1500009L16Rik, 1500012K07Rik, 1700001G11Rik, 1700003M07Rik, 1700013D24Rik, 1700017J07Rik, 1700018B08Rik, 1700021N21Rik, 1700025G04Rik, 1700028D13Rik, 1700029J03Rik, 1700030M09Rik, 1700031M16Rik, 1700057H15Rik, 1700092C10Rik, 1700113H08Rik, 1700125G02Rik, 2210420H20Rik, 2410004I01Rik, 2410137M14Rik, 2810405F15Rik, 3010001F23Rik, 3110082J24Rik, 4833412C05Rik,
4833428L15Rik, 4921513I03Rik, 4921531P14Rik, 4930423M02Rik, 4930426L09Rik, 4930428O21Rik, 4930438E09Rik, 4930444F02Rik, 4930444P10Rik, 4930447C04Rik, 4930449E01Rik, 4930500L23Rik, 4930502A04Rik, 4930503L19Rik, 4930509K18Rik, 4930526L06Rik, 4930548J01Rik, 4930570G19Rik, 4931419H13Rik, 4933407E24Rik, 5330413P13Rik, Grp, 6530411M01Rik, 9130024F11Rik, 9230112J17Rik,
9330117O12Rik, 9530036O11Rik, A330102I10Rik, A4galt, A730020E08Rik, A730056A06Rik, A930003O13Rik, A930004D18Rik, A930011G23Rik, Aard, Loricrin, Aatk, Abca15, Abcc1, Dcc, Abcc8, Abcc9, Abcg1, Abcg4, Acan, Ace, Acot5, Acsl6, Acss1, Actl11,
Actn2, Actr3b, Acvr1c, Adam12, Adam19, Adam22, Adam23, Adamts14, Adamts16, Adamts19, Adamts3, Adamtsl3, Adamtsl5, Adar, Adarb2, Adcy3, Adcy4, Adcy5, Adcyap1, Add2, Adgra2, Adgrb2, Adgrb3, Adgrg2, Adgrg6,
Adgrl3, Adgrv1, Adm2, Adra1d, Adra2c, Adrb1, Aebp1, Afap1l1, Afap1l2, Aff2, Agpat4, Agr2, AI836003, Aicda, AK129341, Ak5, Akain1, Akap12, Akap19, Aldh1a2, Aldh1a3, Alk, Alx1, Amer3, Amotl1,
Amph, Angpt1, Ankrd1, Ankrd29, Ankrd45, Ankrd53, Ankrd6, Ankrd60, Anks1b, Anks6, Ano1, Ano2, Ano4, Antxrl, Anxa3, Ap1m2, Ap1s2, Ap3b2, Apba1, Apba2, Hap1, Aqp12, Areg, Arfgef3, Arhgap20,
Arhgap20os, Arhgap31, Arhgap36, Arhgap8, Arhgef10, Arhgef38, Arid3c, Arnt2, Arsj, Arx, Asb10, Asb4, Asb8, Ascl1, Ascl2, Ascl4, Ascl5, Asic1, Bnc1, Asic2, Asic4, Asphd2, Astn2, Atcay, Atf7ip2, Atoh7,
Atp10a, Atp11a, Atp12a, Atp13a4, Atp2b2, Atp2b3, Atp6v1c2, Atp8a2, AU023871, Auts2, Axl, B3galnt1, B430212C06Rik, B4galnt2, B4galnt3, B4galnt4, B4galt4, B930092H01Rik, Bank1, Barhl2, Batf, Batf3, BC030476, BC037032, BC048507,
BC055111, BC068157, BC089491, Bcan, Bcl6b, Bdnf, Bend4, Bend5, Bhlha9, Bhlhe22, Bhlhe23, Bicc1, Bmp8b, Bmper, Bnc2, Boc, Boll, Bpifa3, Brinp2, Bsph2, Btn2a2, C130026L21Rik, C1ql1, C1ql4, C2cd4a,
C2cd4b, C530044C16Rik, C77370, Ca10, Ca11, Ca12, Ca4, Cacna1e, Cacna1h, Cacna1i, Cacna1s, Cacna2d1, Cacna2d4, Cacnb2, Cacng4, Cacng5, Cacng6, Cadm2, Cadm3, Calb1, Calca, Calcb, Camk2a, Camk4, Camkk1,
Cap2, Capns2, Cartpt, Cavin3, Cbln2, Cbr3, Ccdc106, Ccdc13, Ccdc136, Ccdc172, Ccdc175, Ccdc54, Ccdc92, Cckbr, Ccl20, Ccl3, Ccna1, Ccna2, Ccnjl, Ccr2, Ccser1, Cd109, Cd200, Cd300e, Cd34,
Cd3d, Cd70, Cd83, Cd96, Cdc14b, Cdc42ep3, Cdca7l, Cdh11, Cdh20, Cdh22, Cdh3, Cdh8, Cdhr1, Cdk14, Cdk15, Cdr2, Cdrt4, Cds1, Cdx1, Celf4, Celf6, Celsr2, Celsr3, Cerkl, Cfap161,
Cfap263, Cfap43, Cfap58, Cfap69, Cfap74, Cfap90, Cfap92, Cftr, Cgas, Ch25h, Chga, Chgb, Chl1, Chn1, Chodl, Chrdl2, Chrna4, Chrnb4, Chrnd, Chst10, Chst11, Chst5, Chst8, Cibar2, Cimip2c,
CK137956, Ckap4, Ckmt1, Cks1brt, Clcf1, Cldn11, Cldn23, Clgn, Clic6, Clip3, Clstn1, Clstn2, Clstn3, Clvs1, Clvs2, Cmklr1, Cmtm3, Cnga3, Cnih3, Cnksr2, Cnrip1, Coch, Col11a1, Col15a1, Col18a1,
Col19a1, Col1a2, Col25a1, Col4a1, Col4a2, Col4a3, Col4a4, Col5a2, Col5a3, Col6a2, Col6a5, Col6a6, Cox4i2, Cpe, Cplx2, Cplx3, Cpne4, Cpne5, Cpne6, Cpne7, Cpxm1, Cpxm2, Cpz, Crabp2, Cracdl,
Crct1, Creb3l1, Crispld2, Crmp1, Crygc, Csgalnact1, Csmd1, Csmd3, Cspg4, Cthrc1, Ctnna2, Cttnbp2, Ctxn3, Cwh43, Cx3cl1, Cxcl14, Cxcl5, Cybrd1, Cyp11a1, Ahrr, Cyp1b1, Cyp2j13, Cyp2s1, Cyp4x1, Cytip,
Cyyr1, D030025P21Rik, D030045P18Rik, D1Pas1, D230030E09Rik, D430019H16Rik, D430041D05Rik, D730050B12Rik, D930007P13Rik, D930020B18Rik, Daam2, Dab1, Dagla, DBC1, Dbx2, Dcdc2a, Dchs1, Dclk1, Ddr1, Ddx25, Ddx4, Ddx43, Defb13, Defb26, Degs2,
Dennd2a, Des, Deup1, Dgkb, Dgki, Dgkk, Dhh, Dhrs2, Hrh2, Dio2, Dio3, Dio3os, Dipk1b, Dipk1c, Diras2, Dixdc1, Dkk1, Dkkl1, Dleu7, Dlg2, Dlg3, Dlgap3, Dlgap4, Dlk1, Dll3,
Dlx1as, Dlx4, Dlx4os, Dlx6os1, Dmc1, Dmrt1, Dmrta1, Dmrtb1, Dmrtc2, Dnaaf6, Dnah1, Dnah7a, Dnah9, Dnai3, Dnajc6, Dock10, Dock11, Dock3, Dok5, Dok6, Dpp10, Dpp6, Dpy19l2, Draxin, Drc5,
Drd5, Dsc3, Dscam, Duoxa1, Dusp14, Dusp15, Dusp26, Dusp8, Dydc1, Dync1i1, Dzip1, Dzip1l, E030013I19Rik, E130006D01Rik, E130201H02Rik, E2f7, E530011L22Rik, Ebf1, Ebf4, Edar, Edil3, Edn2, Ednra, Eef1a2, Efcab10,
Efcab6, Efemp2, Efnb2, Efnb3, Efs, Egfl6, Egflam, Egr3, Ehd3, Eif5a2, Elavl2, Elavl4, Elfn2, Elovl4, Elovl7, Emb, Emilin2, Emilin3, Emx2, Emx2os, Enah, Eno2, Enox1, Enthd1, Entpd2,
Entpd3, Entrep1, Entrep2, Epb41l1, Epdr1, Epha10, Epha3, Epha5, Epha6, Epha8, Ephb2, Ephb6, Ephx4, Epn3, Epop, Eps8, Eps8l1, Epo, Ereg, Erich6, Ermn, Ern2, Esm1, Espn, Esr2,
Esrrb, Etv4, Evc, Evl, Evx2, Exoc1l, Eya1, Eya2, Eya4, Fam131b, Fam135b, Fam13c, Fam162b, Fam171a1, Fam171a2, Fam171b, Fam184a, Fam187a, Fam229a, Fam241b, Fam246a, Fam78a, Fam78b, Far1, Far2,
Faxc, Fbln1, Fbln5, Fbln7, Fbn2, Fbxl2, Fbxl7, Fbxo16, Fbxo39, Fbxo41, Fbxw17, Fcrl5, Ferd3l, Fev, Fezf1, Fgf10, Fgf11, Fgf13, Fgf15, Fgf16, Fgf2, Fgf23, Fgf4, Fgf5, Fgf9,
Fgl2, Fhl1, Fhl2, Fhl3, Fibcd1, Flt1, Flt3, Fndc3c1, Fndc5, Fosl1, Foxb2, Foxd2, Foxd2os, Foxe3, Foxg1, Foxi2, Foxi3, Foxp2, Frem1, Frem3, Frmd3, Frmd5, Frrs1l, Fry, Frzb,
Fstl1, Fstl5, Fut2b, Fut9, Fyn, Fzd10, Fzd10os, G6B, Gabra2, Gabrb1, Gabrg1, Gabrg3, Gabrq, Gabrr1, Gad1, Gal, Gal3st3, Galnt13, Galnt17, Galnt18, Galnt3, Galnt6, Galp, Galr1, Galr3,
Gas2l2, Gata2, Gata5, Gata5os, Gatm, Gbx2, Gcm2, Gdap1, Gdf10, Gdf6, Gdnf, Gem, Gfra2, Gfra3, Ggt7, Ghsr, Gipc2, Gipc3, Gipr, Gja3, Gja5, Gjb3, Gjb6, Gjd2, Gjd2os,
Gk5, Glb1l2, Gldc, Gldn, Gli3, Glipr2, Glis1, Glis3, Glp1r, Glra1, Glrb, Gm10421, Gm10510, Gm10538, Gm10578, Gm10637, Gm10863, Gm11110, Gm11240, Gm11529, Gm11762, Gm11837, Gm12295, Gm12409, Gm12830,
Gm14858, Gm15350, Gm15413, Gm16702, Gm20554, Gm20556, Gm266, Gm4349, Gm4710, Gm5087, Gm5089, Gm5095, Gm5142, Gm5476, Gm5577, Gm5860, Gm5878, Gm6213, Gm9767, Gmpr, Gnai1, Gnal, Gnasas1, Gnb4, Gng13,
Gng2, Gng4, Golm1, Golm2, Gp2, Gpc3, Gphb5, Gpm6b, Gpr101, Gpr153, Gpr156, Gpr162, Gpr173, Gpr176, Gpr20, Gpr25, Gpr27, Gpr45, Gpr50, Gpr6, Gpr83, Gprc5b, Gprin1, Gpx3, Gpx8,
Gramd1b, Grb10, Greb1, Grhl2, Gria2, Grid2, Grid2ip, Grik2, Grin1os, Grin2b, Grip1, Grip2, Grm1, Grm3, Grm5, Grm6, Grm7, Grm8, Gsc, Gsg1l, Gtf2a1l, Ngb, Gtsf1, Gucy1a2, Gucy1b1,
Gucy2c, Gulp1, Gxylt2, Gypa, H19, H1f10, H2-Ob, Hand1, Hao2, Hapln3, Hapstr2, Has2, Hba-x, Hck, Hcn4, Hcrtr1, Hcrtr2, Hdgfl3, Hecw1, Hecw2, Henmt1, Hepacam2, Hesx1, Heyl, Hfm1,
Hhip, Hhipl1, Hhla1, Hif3a, Hivep3, Hlx, Hmcn1, Hoatz, Hotair, Hoxa1, Hoxa10, Hoxa11os, Hoxa13, Hoxa4, Hoxa7, Hoxaas3, Hoxb13, Hoxb4, Hoxb5, Hoxc10, Hoxc12, Hoxc13, Hoxc9, Hoxd1, Hoxd12,
Hoxd13, Hoxd3, Hoxd3os1, Hoxd4, Hpcal4, Hpse2, Hs3st2, Hs3st3a1, Hs3st4, Hs3st6, Hs6st3, Hspa12a, Hspb3, Htr1a, Htr1b, Htr1f, Htr3a, Htr3b, Htr4, Htr5a, Htr5b, Htr6, Htr7, Htra3, Ica1l,
Ier5l, Ifitm10, Ifnb1, Igdcc3, Igdcc4, Igf1r, Igf2bp1, Igf2os, Igfbp3, Igfbp5, Igfbp7, Igfbpl1, Iglon5, Ikzf3, Il12rb2, Il20ra, Il25, Il27ra, Il2ra, Il36rn, Ildr1, Ina, Inava, Inhbb, Insm1,
Insrr, Iqsec1, Iqsec3, Irs4, Irx2, Irx5, Isl1, Ism1, Itga11, Itga2, Itga4, Itga9, Itgb3, Itgb8, Itprid1, Jakmip1, Jam2, Jam3, Jcad, Jhy, Jph1, Jph2, Kank4, Kcna2, Kcna7,
Kcnab1, Kcnab2, Kcnc2, Kcnd2, Kcnd3, Kcne1, Kcne2, Kcng3, Kcnh1, Kcnh4, Kcnh5, Kcnh7, Kcnh8, Elk3, Kcnip2, Kcnj10, Kcnj3, Kcnj5, Kcnj6, Kcnj8, Kcnj9, Kcnk10, Kcnk15, Kcnk18, Kcnk2, Kcnk6,
Kcnma1, Kcnmb2, Kcnmb4, Kcnn4, Kcnq1, Kcnq3, Kcns1, Kcnu1, Kcnv1, Kctd1, Kctd16, Kctd19, Kdelr3, Khdrbs2, Kif1a, Kif23, Kif26b, Kif6, Kirrel2, Kirrel3, Kis2, Kit, Kl, Klf8, Klhl32,
Klk14, Klk1b8, Klk4, Klk8, Klrb1b, Mafa, Klrg2, Kndc1, Krt1, Krt12, Krt16, Krt17, Krt19, Krt2, Krt20, Krt39, Krt40, Krt5, Krt7, Krt77, Krt78, Krt83, Krt9, Krtap17-1, Krtap3-1,
Ksr2, Ky, L1cam, L1td1, L3mbtl4, Lama2, Lama3, Lama4, Lamc2, Lamc3, Lancl3, Larp6, Layn, Lbh, Lbhd2, Lbx1, Lbx2, Lce1a1, Nrl, Ldoc1, Lefty2, Lemd1, Lfng, Lgals12, Lgals3,
Lgi1, Lgr6, Lhcgr, LHFP, Lhfpl2, Lhfpl3, Lhfpl5, Lhx4, Lhx5, Lhx6, Lhx8, Lhx9, Lin28a, Lin28b, Lingo2, Lingo3, Lmo1, Lmo7, Lmod1, Lmx1a, Loxl2, Lpar3, Lpcat1, Lpcat2, Lpl,
Lrat, Lrcol1, Lrfn1, Lrfn2, Lrp2, Lrrc1, Lrrc15, Lrrc34, Lrrc36, Lrrc43, Lrrc4b, Lrrc71, Lrrc75b, Lrrc8c, Lrrc9, Lrrfip1, Lrrk2, Lrrn2, Lrrtm3, Lrtm2, Lsamp, Lta, Ltbp1, Ltk, Lvrn,
Lypd1, Lypd4, Lypd5, Lypd6, Lypd6b, Lysmd2, Lyzl6, M1ap, Macroh2a2, Magi2, Mal, Mall, Mamld1, Map1a, Map3k9, Map6d1, Mapk12, Mapk4, Mapk8ip1, Mapk8ip2, Ebf3, Marchf10, Marchf11, Marchf4, Marchf9,
Marcksl1, Mark1, Mast4, Matn1, Matn2, Mbnl3, Mboat2, Mc3r, Mcam, Mcc, Mcf2, Mcidas, Mcmdc2, Mctp1, Mcub, Mecom, Medag, Mef2b, Meg3, Megf10, Megf6, Mei1, Meikin, Meioc, Meox1,
Meox2, Mest, Mex3a, Mfap3l, Mfsd6l, Mgat3, Mir100hg, Mir1199, Mir124a-3, Mir128-2, Mir129-2, Mir183, Mir1897, Mir1900, Mir196a-2, Mir196b, Mir1983, Mir199b, Mir202, Mir219a-2, Mir3081, Mir3086, Mir3093, Mir351, Mir503hg,
Mir5114, Mir5126, Mir615, Mir708, Mir9-2, Mir96, Mira, Mixl1, Mlf1, Mmp16, Mmp2, Mmp23, Mnx1, Mobp, Morc2b, Morn4, Moxd1, Mrap2, Mrc2, Mrgprf, Ms4a13, Msc, Msi1, Pip, Msx3,
Mt3, Mtag2, Mtcl3, Mtmr7, Mtnr1b, Mtus2, Mucl3, Musk, Mybpc2, Myl9, Myo16, Myo5a, Myo5c, Myocd, Myof, Myrip, Myt1l, Nalcn, Nanos1, Nav2, Nbea, Ncam1, Ncam2, Ndn, Ndrg4,
Nebl, Nefh, Negr1, Neurl1a, Neurl1b, Neurod1, Neurod2, Neurog2, Nfatc2, Ngf, Nhlh2, Niban1, Nipal2, Nipal4, Nipsnap3a, Nkain2, Nkain3, Nkain4, Nkd1, Nkd2, Nkx2-1, Nkx2-2os, Nkx2-3, Nkx2-5, Nkx2-6,
Nkx2-9, Nlgn1, Nlgn3, Nmbr, Nms, Nmu, Nog, Arc, Nol4, Noto, Nova1, Npas1, Npas4, Npbwr1, Npdc1, Npffr1, Nphp4, Nphs1os, Nphs2, Npl, Nptx1, Nptx2, Nptxr, Npw, Npy,
Npy1r, Npy5r, Nr0b1, Nr2f1, Nr2f1os, Nr4a2, Nr4a3, Nrarp, Nrg1, Nrg2, Nrgn, Nrip3, Nrsn1, Nrsn2, Nsg2, Nsun7, Nt5c1a, Ntf3, Ntn1, Ntn4, Ntng1, Ntrk2, Nts, Nup62cl, Nxph1,
Nxph2, Nxph3, Nxph4, Nynrin, Obsl1, Odad2, Ogdhl, Olfm1, Olfm3, Olig3, Ooep, Opcml, Oprd1, Oprm1, Or10a4, Or10c1, Or10g1, Or11m3, Or13a1, Or13c7b, Or13p4, Or2b11, Or51ai2, Or52ac1, Or5as1,
Or9s13, Osbpl3, Osbpl6, Osmr, Osr1, Osr2, Otof, Otop1, Otop2, Otp, Otud7a, Otulinl, Otx2os1, Ovol1, Ovol2, Oxct2a, Oxr1, Oxtr, P3h3, P4ha3, P4htm, Pacsin1, Pak5, Pak6, Pamr1,
Panx1, Panx2, Panx3, Papolb, Pappa, Pappa2, Paqr4, Parp8, Parvb, Pax1, Pax3, Pax6, Pax7, Pax9, Pcdh10, Pcdh7, Pcdh8, Pcdh9, Pcdha1, Pcdha11, Pcdha2, Pcdha6, Pcdhac1, Pcdhb11, Pcdhb18,
Pcdhb20, Pcdhb22, Pcdhga3, Pcdhga4, Pcdhga5, Pcdhga7, Pcdhga8, Pcdhgb1, Pcolce2, Pcsk1, Pcsk2os1, Pde10a, Pde11a, Pde1a, Pde1b, Pde1c, Pde4a, Pde4dip, Pde8b, Pdgfd, Pdgfrb, Pdlim3, Pdlim4, Pdpn, Pdxp,
Pdzd4, Penk, Pex5l, Pfdn4, Pgap4, Pglyrp4, Pgm5, Phactr2, Phactr3, Phlda3, Phox2b, Phyhip, Phyhipl, Pimreg, Pip4k2a, Pip5k1b, Pip5kl1, Pitpnm3, Pitx2, Pitx3, Pkd1l2, Pkd1l3, Pkd2l1, Pkp1, Pla2g1b,
Pla2g2c, Pla2g3, Pla2g4e, Pla2g7, Pla2r1, Plaat1, Plaat5, Plagl1, Plau, Plaur, Plcb2, Plcd1, Plcd4, Plcg2, Plcl1, Pld5, Plekhd1, Plekhd1os, Plekhh1, Plekhh2, Plekho1, Plod2, Plpp4, Plppr1, Plppr5,
Plut, Ccn3, Plxnc1, Pmaip1, Pnck, Pnma2, Pnmt, Pnoc, Podn, Podxl, Pomc, Popdc1, Popdc3, Pou1f1, Pou3f1, Pou3f2, Pou3f4, Ppfia2, Ppic, Ppp1r1b, Ppp1r3d, Ppp2r2c, Prdm13, Prdm5, Prelid3a,
Prex1, Mbp, Prima1, Prkar2b, Prkcg, Prkch, Prkcq, Prkg2, Rax, Prlhr, Prm1, Prnd, Procr, Prok2, Prokr2, Prph, Prr15, Prr15l, Prr23a1, Prr23a2, Prr23a3, Prr7, Prrx2, Prss12, Prss16,
Prss23, Prss34, Prss50, Prtg, Prune2, Psd2, Ptchd3, Ptf1a, Ptgdr, Ptgdr2, Ptger4, Pgf, Ptgfrn, Ptgs2, Ptgs2os, Pth2r, Pthlh, Ptn, Ptpn13, Ptpn14, Ptpn18, Ptprb, Ptprd, Ptpre, Ptprm,
Ptprn, Ptprz1, Pvalb, Pxdn, Pygo1, Qrfpr, Qrfprl, Rab11fip4, Rab27b, Rab33a, Rab37, Rab39a, Rab39b, Rab3b, Rab3c, Rab6b, Rab9b, Radil, Radx, Ralyl, Ramp1, Ramp3, Ranbp17, Rap1gap, Rap1gap2,
Rapgef3, Rapgef4, Rasd2, Rasef, Rasgef1a, Rasgef1c, Rasgrf1, Rasgrf2, Rasgrp1, Rasgrp2, Rasl10a, Rasl12, Raver2, Rbakdn, Rbm20, Rbm44, Rbm46, Rbm46os, Rcan2, Resp18, Ret, Retn, Retreg1, Rflna, Rftn1,
Rfx4, Rfx6, Rfx8, Rgcc, Rgs10, Rgs17, Rgs19, Rgs22, Rgs4, Rgs5, Rgs7, Rgs8, Rhbdl3, Rhoj, Rhox13, Rhpn1, Ric3, Rimbp2, Rimkla, Rimklb, Rims1, Rims2, Rims4, Cck, Ripor2,
Ripply2, Rln1, Rln3, Rnf157, Rnf17, Rnf182, Rnf208, Rnf220, Rnf222, Rnf227, Robo3, Ror2, Rph3a, Rpp25, Rprm, Rprml, Rragd, Rspo1, Rspo3, Rspo4, Rtl5, Rtn4r, Rtn4rl2, Rtp2, Runx1t1,
Rxfp2, Rxrg, Ryr1, S1pr3, Sack1f, Sacs, Sall2, Samd12, Samd14, Satb2, Sbspon, Scara3, Scarf2, Scd4, Scg3, Scgn, Scn1b, Scn3b, Scn5a, Scn7a, Scn8a, Scn9a, Scnn1b, Sct, Sctr,
Scube2, Sdc3, Sdk1, Sdk2, Tdh, Sema3c, Sema3e, Sema4d, Sema4f, Sema6b, Sema6d, Septin8, Serpinb1b, Serpine2, Sertad4b, Setbp1, Setd7, Sez6l, Sez6l2, Sfrp1, Sfrp5, Sfta3, Sgcb, Sgk1, Sgo2b,
Sgpp2, Sgsm1, Sh3gl2, Sh3gl3, Sh3kbp1, Sh3pxd2b, Sh3rf1, Sh3rf2, Sh3rf3, Shc2, Shc3, Shcbp1l, Shd, She, Shh, Shisa2, Shisa3, Shisa4, Shisa5, Shisa9, Shisal2a, Shisal2b, Shroom4, Sidt1, Six3os1,
Skap1, Skor2, Slain1, Slamf1, Slc10a4, Slc13a3, Slc15a1, Slc16a9, Slc17a6, Slc18a2, Slc1a1, Slc1a3, Slc1a6, Slc22a3, Slc24a1, Slc24a2, Slc25a24, Slc25a36, Slc26a4, Slc26a5, Slc26a9, Slc28a3, Slc29a4, Slc2a12, Slc2a13,
Slc30a2, Slc35f2, Slc35f4, Slc36a1os, Slc38a11, Slc45a1, Slc4a5, Slc5a1, Slc5a7, Slc5a8, Slc60a1, Slc60a2-ps1, Slc68a2, Slc6a11, Slc6a17, Slc6a20a, Slc6a4, Slc6a7, Slc7a1, Slc7a4, Slc7a6, Slc8a3, Slc9a3, Slco3a1, Slco4c1,
Slfn2, Slfn5, Slfn5os, Slit3, Slitrk1, Slitrk3, Smarca1, Smim17, Smim43, Smoc2, Snap25, Snap91, Sncaip, Sncb, Snph, Sntg1, Snx31, Soat1, Sorcs1, Sowahd, Sox1, Sox11, Sox14, Sox2, Sox30,
Sox6, Sox8, Sp6, Sp7, Spaca1, Spaca7, Spag16, Spata18, Spata6, Spats1, Spats2l, Spdya, Speg, Sphkap, Spink2, Spire2, Spn-ps, Sprn, Spry2, Spsb4, Sptb, Sptbn4, Spx, Spz1, Srd5a2,
Srgap1, Srrm4, Srsf12, Sspn, Sst, Sstr5, St3gal6, St6gal2, St6galnac2, St8sia1, St8sia2, St8sia4, St8sia5, St8sia6, Stac, Stambpl1, Stard6, Stk32a, Stk32b, Stk33, Stmn2, Stmn3, Stox1, Stx11, Stx1a,
Stx3, Stxbp5l, Sulf1, Sult2b1, Susd5, Svop, Syce1, Sycp2, Syde1, Syn2, Sync, Syndig1l, Syne1, Syngr3, Synpr, Sypl2, Syt1, Syt10, Syt12, Syt13, Syt14, Syt15, Syt16, Syt17, Syt6,
Syt9, Tafa4, Tagln3, Tal2, Tamalin, Tas2r118, Tbc1d1, Tbc1d9, Tbr1, Tbx20, Tbx21, Tcea2, Tceal3, Tceal6, Tcerg1l, Tcfl5, Tdrd1, Tekt2, Tekt3, Tektl1, Tex26, Tex48, Tfap2b, Tfap2d, Tgfbi,
Tgm3, Tgm5, Thbd, Thbs4, Thsd4, Thsd7b, Tiam2, Timp2, Timp3, Timp4, Tinagl1, Tll2, Tlx2, Tlx3, Tmc5, Tmcc2, Tmeff1, Tmeff2, Tmem108, Tmem114, Tmem117, Tmem121b, Tmem130, Tmem132cos, Tmem132d,
Tmem132e, Tmem178, Tmem179, Tmem182, Tmem196, Tmem200c, Tmem221, Tmem229b, Tmem239, Tmem255a, TMEM28, Tmem35a, Tmem45a, Tmem45b, Tmem47, Tmem91, Tmod2, Tnfrsf11a, Tnfrsf11b, Tnfrsf8, Tnfsf11, Tnk1, Tnn, Trabd2b, Tram1l1,
Trank1, Trh, Trhde, Trim29, Trim35, Trim36, Trim54, Trim58, Trnp1, Tro, Trp53i11, Trp73, Trpa1, Trpc1, Trpc4, Trpm2, Trpm3, Trps1, Trpv4, Tsc22d1, Tshr, Tshz3, Tspan13, Tspan2os, Tspyl3,
Ttbk1, Ttc29, Ttc34, Ttll8, Ttn, Ttyh1, Tub, Tuba1a, Tubb3, Tubb4a, Tulp3, Tunar, Twist1, Ubash3b, Ubxn10, Ugt8a, Unc13c, Unc5c, Unc5d, Unc79, Unc80, Uncx, Upk1b, Upk3a, Upk3bl,
Ush1c, Usp13, Usp35, Usp43, Usp44, Vat1l, Vav3, Vax1, Vax2, Vdr, Vgf, Vgll2, Vgll3, Vim, Vipr1, Vipr2, Vsig8, Vsnl1, Vstm2a, Vsx1, Vwa5b1, Vwc2, Vwde, Wasf3, Wbp2nl,
Wdr17, Wdr86, Wee2, Wfikkn2, Wipf1, Wnk2, Wnt10b, Wnt11, Wnt2b, Wnt3, Wnt4, Wnt7a, Wnt7b, Wnt8a, Wscd1, Wtip, Xkr4, Xkr5, Xkr7, Ybx2, Zar1, Zbtb47, Zbtb8b, Zc3h12b, Zc3hav1l,
Zcchc3, Zdbf2, Zdhhc2, Zfp105, Zfp286, Zfp365, Zfp385a, Zfp385b, Zfp385c, Zfp488, Zfp521, Zfp61, Zfp804a, Zfp804b, Zfp811, Zfp819, Zfp827, Zfp92, Zfpm2, Zkscan16, Zkscan2, Zpbp
